Gene set: positive regulation of DNA binding (GO:0043388)
Species: Danio rerio
Database: FishEnrichr library GO Biological Process GeneRIF Predicted zscore
Set type: genes predicted for the term from their co-expression with genes already linked to it

Genes (88):
fgfr2, gpx4a, rock2a, ihhb, egf, rasl11b, gpc4, dlx3b, slc26a2, igfbp2a, trpv4, ajuba, tfa, foxa2, sdc2, il6st, dusp6, cdh5, dio1, hey1, creb3l2, ephb4b, sparc, myo1b, slco1d1,
cemip2, plxnb2a.1, hmcn2, entpd5a, leg1.2, cav1, sema3d, prdm5, bmp3, lamb1a, mmp11b, jam3b, serpinh1b, sulf1, ackr3b, mmp14b, vclb, amotl2a, met, tfr2, pard6gb, wnt5b, fn1b, cdo1, gli2a,
itga8, shhb, smad1, bmp2a, wls, plod1a, spry4, fzd7a, inppl1a, leg1.1, igf2b, cdon, pgrmc1, cdh2, f10, ptgs2a, id3, loxl3b, sec31a, aplnra, cd2ap, frem1b, crabp2a, col9a1b, krt8,
mmp15b, net1, igf1, ccdc80, foxa3, aldh1l1, dio2, igfbp3, hes1, klf6a, ednraa, abcc6a, shbg
